# Cytotoxic T cell, Ovary, High-grade serous ovarian cancer

Organism: Homo sapiens
Source: CellMarker 2.0
Tissue: Ovary
Condition: High-grade serous ovarian cancer

Marker genes (4):
- CD8A (CD8 subunit alpha): experiment (PMID 34527431)
- PRF1 (perforin 1): experiment (PMID 34527431)
- GZMA (granzyme A): experiment (PMID 34527431)
- CD3D (CD3 delta subunit of T-cell receptor complex): experiment (PMID 34527431)

Cell Ontology: CL:0000910
Papers: Stromal infiltrating mast cells identify immunoevasive subtype high-grade serous ovarian cancer with poor prognosis and inferior immunotherapeutic response. Oncoimmunology 2021 (PMID 34527431)
